Set: LINC00851
Species: Homo sapiens
Database: Enrichr library lncHUB lncRNA Co-Expression
Set type: genes whose expression correlates most with the named gene across public RNA-seq samples
Resource: https://amp.pharm.mssm.edu/lnchub/

Genes (100):
- ACSBG2 (acyl-CoA synthetase bubblegum family member 2)
- ACTL7A (actin like 7A)
- ACTL7B (actin like 7B)
- ACTL9 (actin like 9)
- ACTRT2 (actin related protein T2)
- ADAM30 (ADAM metallopeptidase domain 30)
- ANKRD7 (ankyrin repeat domain 7)
- ARTN (artemin)
- BOD1L2 (biorientation of chromosomes in cell division 1 like 2)
- BPIFA3 (BPI fold containing family A member 3)
- C10orf120 (chromosome 10 open reading frame 120)
- C10orf62 (chromosome 10 open reading frame 62)
- C16orf78 (chromosome 16 open reading frame 78)
- C16orf82 (chromosome 16 open reading frame 82)
- C16orf90 (chromosome 16 open reading frame 90)
- C20orf173 (chromosome 20 open reading frame 173)
- CAPZA3 (capping actin protein of muscle Z-line subunit alpha 3)
- CCDC42 (coiled-coil domain containing 42)
- CCDC70 (coiled-coil domain containing 70)
- CCT8L2 (chaperonin containing TCP1 subunit 8 like 2)
- CETN1 (centrin 1)
- CIMIP4 (ciliary microtubule inner protein 4)
- CMTM2 (CKLF like MARVEL transmembrane domain containing 2)
- CST8 (cystatin 8)
- CYLC2 (cylicin 2)
- DAOA (D-amino acid oxidase activator)
- DCHS2 (dachsous cadherin-related 2)
- DEFB118 (defensin beta 118)
- DKKL1 (dickkopf like acrosomal protein 1)
- DNAJB8 (DnaJ heat shock protein family (Hsp40) member B8)
- FAM221B (family with sequence similarity 221 member B)
- FAM24A (family with sequence similarity 24 member A)
- FSCB (fibrous sheath CABYR binding protein)
- FTMT (ferritin mitochondrial)
- GARIN3 (golgi associated RAB2 interactor family member 3)
- GJD4 (gap junction protein delta 4)
- GK2 (glycerol kinase 2)
- GOLGA6B (golgin A6 family member B)
- GOLGA6C (golgin A6 family member C)
- GOLGA6D (golgin A6 family member D)
- GOLGA8F (golgin A8 family member F)
- GPRC5D (G protein-coupled receptor class C group 5 member D)
- H1-7 (H1.7 linker histone)
- HMGB4 (high mobility group box 4)
- IQCF2 (IQ motif containing F2)
- IQCF3 (IQ motif containing F3)
- IRGC (immunity related GTPase cinema)
- KIF2B (kinesin family member 2B)
- LELP1 (late cornified envelope like proline rich 1)
- LRRC4 (leucine rich repeat containing 4)
- LYPD4 (LY6/PLAUR domain containing 4)
- NFILZ (NFIL3 like basic leucine zipper)
- ODF1 (outer dense fiber of sperm tails 1)
- OR2B3 (olfactory receptor family 2 subfamily B member 3)
- OR4K2 (olfactory receptor family 4 subfamily K member 2)
- OR5W2 (olfactory receptor family 5 subfamily W member 2)
- OR9Q1 (olfactory receptor family 9 subfamily Q member 1)
- P3R3URF (PIK3R3 upstream open reading frame)
- PDHA2 (pyruvate dehydrogenase E1 subunit alpha 2)
- PGK2 (phosphoglycerate kinase 2)
- PHF7 (PHD finger protein 7)
- POM121L12 (POM121 transmembrane nucleoporin like 12)
- PPP3R2 (protein phosphatase 3 regulatory subunit B, beta)
- PRM1 (protamine 1)
- PRM2 (protamine 2)
- PRM3 (protamine 3)
- PROP1 (PROP paired-like homeobox 1)
- PRR30 (proline rich 30)
- PSMD2 (proteasome 26S subunit ubiquitin receptor, non-ATPase 2)
- RAET1L (retinoic acid early transcript 1L)
- SCP2D1 (SCP2 sterol binding domain containing 1)
- SEPTIN12 (septin 12)
- SLC35G1 (solute carrier family 35 member G1)
- SLC35G3 (solute carrier family 35 member G3)
- SLC35G4 (solute carrier family 35 member G4)
- SLC35G5 (solute carrier family 35 member G5)
- SMCP (sperm mitochondria associated cysteine rich protein)
- SPAST (spastin)
- SPATA19 (spermatogenesis associated 19)
- SPATA3 (spermatogenesis associated 3)
- SPEM1 (spermatid maturation 1)
- SPEM2 (SPEM family member 2)
- SPPL2C (signal peptide peptidase like 2C)
- SSMEM1 (serine rich single-pass membrane protein 1)
- SUN5 (Sad1 and UNC84 domain containing 5)
- TAAR5 (trace amine associated receptor 5)
- TEX38 (testis expressed 38)
- TEX44 (testis expressed 44)
- TEX51 (testis expressed 51)
- TEX54 (testis expressed 54)
- TKTL2 (transketolase like 2)
- TMCO5A (transmembrane and coiled-coil domains 5A)
- TMEM225 (transmembrane protein 225)
- TNP2 (transition protein 2)
- TPD52L3 (TPD52 like 3)
- TSACC (TSSK6 activating cochaperone)
- TSSK1B (testis specific serine kinase 1B)
- UBQLN3 (ubiquilin 3)
- ZNRF4 (zinc and ring finger 4)
- ZPBP (zona pellucida binding protein)
